# alanine-tRNA ligase activity

Organism: Candida dubliniensis CD36
Source: Gene Ontology annotations
Aspect: molecular function
Evidence codes: IEA electronic annotation

Catalysis of the reaction: ATP + L-alanine + tRNA(Ala) = AMP + diphosphate + L-alanyl-tRNA(Ala).

Genes annotated directly (1):
- CD36_11480 (putative alanine--tRNA ligase): enables, IEA

Identifier: GO:0004813
Synonyms: alanyl-tRNA synthetase activity
Parent terms: is a aminoacyl-tRNA ligase activity
